# positive regulation of protein binding

Organism: Homo sapiens
Source: miEAA, miRPathDB GO Biological process mature

microRNAs (16):
- hsa-miR-182-5p
- hsa-miR-9-5p
- hsa-miR-132-3p
- hsa-miR-574-3p
- hsa-miR-133b
- hsa-miR-21-5p
- hsa-miR-1255a
- hsa-miR-892b
- hsa-miR-200b-3p
- hsa-miR-3675-5p
- hsa-miR-199a-5p
- hsa-miR-181a-5p
- hsa-miR-92a-3p
- hsa-miR-1255b-5p
- hsa-miR-200c-3p
- hsa-miR-451a
